Organism: Mus musculus
Source: Gene Ontology annotations
Aspect: biological process
Evidence codes: IDA direct assay; IEA electronic annotation; IMP mutant phenotype; ISO sequence orthology; ISS sequence or structural similarity

Genes annotated directly (6):
- Cd55 (CD55 molecule, decay accelerating factor for complement): involved in, ISO
- Cd55b (CD55 molecule, decay accelerating factor for complement B): involved in, ISO
- Cd81 (CD81 antigen): involved in, ISS; IEA; ISO
- Irgm1 (immunity-related GTPase family M member 1): involved in, IMP PMID:18806793
- Tgfbr2 (transforming growth factor, beta receptor II): involved in, IEA; ISO
- Xcl1 (chemokine (C motif) ligand 1): involved in, IDA PMID:9973465

GO term: positive regulation of CD4-positive, alpha-beta T cell proliferation
Any process that activates or increases the frequency, rate or extent of CD4-positive, alpha-beta T cell proliferation.
Identifier: GO:2000563
Parent terms: is a positive regulation of alpha-beta T cell proliferation; is a positive regulation of CD4-positive, alpha-beta T cell activation; is a regulation of CD4-positive, alpha-beta T cell proliferation
Regulates: positively regulates CD4-positive, alpha-beta T cell proliferation
